Organism: Homo sapiens
Source: miEAA, miRPathDB Reactome mature

microRNAs (8):
- hsa-miR-134-5p
- hsa-miR-3118
- hsa-miR-125b-5p
- hsa-miR-331-3p
- hsa-miR-214-3p
- hsa-miR-3529-3p
- hsa-miR-296-3p
- hsa-miR-646

microRNA set: TFAP2A acts as a transcriptional repressor during retinoic acid induced cell differentiation
